increased colon hamartoma incidence
Mus musculus, Mouse Genome Informatics, Mammalian Phenotype annotations of single-gene genotypes

greater than the expected number of benign focal malformations in the colon in a specific population in a given time period; results from faulty colonic development, and is composed of an abnormal mixture of tissue elements, or an abnormal proportion of a single element normally present at that site

Identifier: MP:0002043
Synonyms: increased colonic hamartoma incidence
Parent terms: is a increased hamartoma incidence; is a increased colon tumor incidence

Genes whose perturbation gives this phenotype (1):
- Cdx2 (caudal type homeobox 2): Cdx2<tm1Mmt>/Cdx2<+> PMID:10383162
